Organism: Gallus gallus
Source: miEAA, miRTarBase mature

microRNAs (1):
- gga-miR-19a-3p

microRNA set: ZMYND11
